Transcription factor: SFP1 (zinc-coordinating transcription factor SFP1)
Species: Saccharomyces cerevisiae
Database: TFLink, small-scale evidence

Targets (23):
- RPL11B (60S ribosomal protein uL5 RPL11B): array technology/partial DNA sequence identification by hybridization,chromatin immunoprecipitation array,chromatin immunoprecipitation assay,northern blot [Yeastract]; PMID 15343339, 16077013, 20385592, 15466158, 15353587, 24170807 and 1 more
- RPL42B (60S ribosomal protein eL42 RPL42B): array technology/partial DNA sequence identification by hybridization,chromatin immunoprecipitation assay,reverse transcription pcr [GTRD,Yeastract]; PMID 20385592, 15466158, 27924024, 24170807, 15353587
- TRA1 (histone acetyltransferase TRA1): western blot [Yeastract]; PMID 30740854, 24170807
- PDS1 (securin): northern blot [Yeastract]; PMID 9832520, 24170807
- NGG1 (histone acetyltransferase NGG1): tag visualisation by enzyme assay [Yeastract]; PMID 30740854, 24170807
- RPL33A (60S ribosomal protein eL33 RPL33A): array technology/partial DNA sequence identification by hybridization,chromatin immunoprecipitation array,chromatin immunoprecipitation assay,reverse transcription pcr [Yeastract]; PMID 15343339, 16077013, 20385592, 15466158, 15353587, 24170807 and 1 more
- PHO5 (acid phosphatase PHO5): array technology/partial DNA sequence identification by hybridization,tag visualisation by enzyme assay [Yeastract]; PMID 30740854, 16077013, 20385592, 16880382, 15466158, 15353587 and 1 more
- SSA4 (Hsp70 family chaperone SSA4): array technology/partial DNA sequence identification by hybridization,tag visualisation by fluorescence [Yeastract]; PMID 18174152, 18078295, 18524923, 20385592, 15353587, 24170807
- SFP1 (zinc-coordinating transcription factor SFP1): array technology/partial DNA sequence identification by hybridization,northern blot [Yeastract]; PMID 18174152, 18524923, 16077013, 20385592, 16880382, 15466158 and 2 more
- RPS17A (40S ribosomal protein eS17 RPS17A): array technology/partial DNA sequence identification by hybridization,chromatin immunoprecipitation array,reverse transcription pcr [Yeastract]; PMID 15343339, 16077013, 20385592, 15466158, 15353587, 24170807
- TMA17 (Tma17p): western blot [Yeastract]; PMID 27462806, 24170807
- NSR1 (Nsr1p): array technology,array technology/partial DNA sequence identification by hybridization,northern blot [Yeastract]; PMID 18524923, 12089449, 20385592, 15466158, 24170807
- SPT7 (SAGA histone acetyltransferase complex subunit SPT7): tag visualisation by enzyme assay [Yeastract]; PMID 30740854, 24170807
- RPL31B (60S ribosomal protein eL31 RPL31B): array technology/partial DNA sequence identification by hybridization,chromatin immunoprecipitation array,chromatin immunoprecipitation assay,tag visualisation by fluorescence [Yeastract]; PMID 18078295, 16077013, 20385592, 15466158, 15353587, 24170807 and 1 more
- RPL34B (60S ribosomal protein eL34 RPL34B): array technology/partial DNA sequence identification by hybridization,chromatin immunoprecipitation assay,tag visualisation by fluorescence [GTRD,Yeastract]; PMID 18078295, 20385592, 15466158, 27924024, 15353587, 24170807
- NOP1 (rRNA methyltransferase NOP1): array technology/partial DNA sequence identification by hybridization,northern blot [Yeastract]; PMID 18174152, 18524923, 16077013, 20385592, 15466158, 24170807
- RPS3 (40S ribosomal protein uS3 RPS3): array technology/partial DNA sequence identification by hybridization,chromatin immunoprecipitation assay,northern blot [Yeastract]; PMID 19853675, 20385592, 15466158, 15353587, 24170807, 26385964 and 1 more
- SUP35 (translation termination factor GTPase eRF3): array technology,array technology/partial DNA sequence identification by hybridization,reverse transcription pcr [Yeastract]; PMID 22156729, 15466158, 12089449, 24170807
- RPL37A (60S ribosomal protein eL37 RPL37A): array technology/partial DNA sequence identification by hybridization,chromatin immunoprecipitation array,reverse transcription pcr [Yeastract]; PMID 15343339, 16077013, 20385592, 15466158, 15353587, 24170807
- SCH9 (serine/threonine protein kinase SCH9): western blot [Yeastract]; PMID 27462806, 24170807
- RPS0B (40S ribosomal protein uS2 RPS0B): array technology/partial DNA sequence identification by hybridization,reverse transcription pcr [Yeastract]; PMID 24170807, 15466158, 20385592, 15353587
- GAL7 (UDP-glucose:hexose-1-phosphate uridylyltransferase): array technology,northern blot [Yeastract]; PMID 15466158, 12089449, 24170807
- RPL31A (60S ribosomal protein eL31 RPL31A): array technology/partial DNA sequence identification by hybridization,chromatin immunoprecipitation array,chromatin immunoprecipitation assay,reverse transcription pcr [GTRD,Yeastract]; PMID 20385592, 15466158, 27924024, 15353587, 24170807, 26385964
